ABHD8 (Homo sapiens): relations recorded in curated interaction databases

ABHD8 interacts with BRD3 (BioGRID) [PMID 31753913]; CHMP4C (BioGRID) [PMID 31586073]; FNDC3B (IntAct/BioGRID) [PMID 32296183]; LMO2 (IntAct/BioGRID) [PMID 28514442, 33961781]; OR52N5 (BioGRID) [PMID 33961781]; RIC8B (BioGRID) [PMID 33961781]; YBX2 (BioGRID) [PMID 33961781]; ZNF410 (IntAct/BioGRID) [PMID 32296183].